Organism: Homo sapiens
Source: Harmonizome dataset GeneSigDB Published Gene Signatures
Set type: PubMedID
Association: gene-PubMedID associations by PubMedID of publication reporting gene signature
Measurement: association by data aggregation

Genes (24):
- ADAM9 (ADAM metallopeptidase domain 9)
- RASSF5 (Ras association domain family member 5)
- BTBD3 (BTB domain containing 3)
- FBXO33 (F-box protein 33)
- PIM1 (Pim-1 proto-oncogene, serine/threonine kinase)
- UBE2B (ubiquitin conjugating enzyme E2 B)
- MLLT3 (MLLT3 super elongation complex subunit)
- IGF1 (insulin like growth factor 1)
- KRAS (KRas proto-oncogene, GTPase)
- ARID3B (AT-rich interaction domain 3B)
- CDKN1A (cyclin dependent kinase inhibitor 1A)
- MAPK6 (mitogen-activated protein kinase 6)
- KLF11 (KLF transcription factor 11)
- GADD45A (growth arrest and DNA damage inducible alpha)
- YES1 (YES proto-oncogene 1, Src family tyrosine kinase)
- SGK1 (serum/glucocorticoid regulated kinase 1)
- STIM1 (stromal interaction molecule 1)
- PELI1 (pellino E3 ubiquitin protein ligase 1)
- FURIN (furin, paired basic amino acid cleaving enzyme)
- CCND2 (cyclin D2)
- CFL2 (cofilin 2)
- DUSP10 (dual specificity phosphatase 10)
- LRIG3 (leucine rich repeats and immunoglobulin like domains 3)
- PLAGL2 (PLAG1 like zinc finger 2)

Set: 20054351-Table4
Study: PMID:20054351
Link: http://genesigdb.org/genesigdb/signaturedetail.jsp?signatureId=20054351-Table4
